# positive regulation of DNA ligation (GO:0051106)

Organism: Rattus norvegicus
Source: miEAA, GO Annotations indirect mature

microRNAs (1):
rno-miR-141-3p
